# PMC3564263-msb201265-s8.xls-Up-regulated genes-Cation Transport

Organism: Homo sapiens
Source: Enrichr library Rummagene signatures
Set type: gene sets mined from supplementary tables of open-access papers
Resource: https://rummagene.com/

Labelled up (52):
SHROOM2, SLC25A23, SLC25A38, SLC16A4, ATOX1, SLC25A19, RGN, SLC10A6, SHROOM4, CACHD1, GRID2, SLC9A1, GABRP, DMAC2L, PKD2L2, SLC25A35, SLC25A42, KCNC3, KCTD6, ELK1, ATP1B1, SLC25A28, OAT, DDI2, CACNA1H,
SLC16A14, SLC6A9, CHRNA9, CAPSL, FTHL17, ATP7A, ATP10B, SLC31A1, CHRNG, SLC12A6, AKT1, SPATA21, SLC16A13, ITPR2, GDA, CHRNE, SLC1A5, SLC16A10, SLC25A33, PKD1L2, FTH1, KCNJ14, ERG, BNC1, FTH1P19,
ATP1B2, SLC4A7

Study: PMC3564263
